Organism: Homo sapiens
Source: Harmonizome dataset GO Biological Process Annotations 2025
Set type: biological process
Association: gene-biological process associations from curated gene annotations
Measurement: association by literature curation

Genes (21):
BMP10, NR4A3, AGXT, ARRB1, PRKCA, CAMK2D, APLNR, EDN1, ARRB2, IGF1, HAND2, ROCK2, SLC9A1, IL6ST, AKAP6, ROCK1, MEF2A, TRPC3, PARP1, PDE9A, MTPN

Gene list: positive regulation of cardiac muscle hypertrophy
Any process that increases the rate, frequency or extent of the enlargement or overgrowth of all or part of the heart due to an increase in size (not length) of individual cardiac muscle fibers, without cell division. (Gene Ontology, GO_0010613)
Link: http://amigo.geneontology.org/amigo/term/GO:0010613
